# VB10

Organism: Caenorhabditis elegans
Source: Alliance of Genome Resources curated wild-type expression

Ventral cord motor neuron, innervates ventral body muscles

Genes expressed here (36):
- ace-2 (Carboxylic ester hydrolase): (Nematoda Life Stage, in situ reporter) PMID:26705699
- acr-2 (Acetylcholine receptor subunit beta-type acr-2): (Nematoda Life Stage, in situ reporter) PMID:33378642
- acr-5 (Acetylcholine receptor subunit alpha-type acr-5): (Nematoda Life Stage, in situ reporter) PMID:33378642
- bnc-1 (Basonuclin zinc finger protein homolog): (adult Ce, expression assay) PMID:28677525; (larva Ce, expression assay) PMID:28677525
- ceh-100 (Homeobox domain-containing protein): (L4 larva Ce, expression assay) PMID:32814896
- ceh-12 (Homeobox domain-containing protein;Homeobox protein ceh-12): (Nematoda Life Stage, in situ reporter) PMID:17289921; (L4 larva Ce, in situ reporter) PMID:32814896
- ceh-18 (Homeobox protein ceh-18;POU domain protein): (L4 larva Ce, in situ reporter) PMID:32814896
- ceh-20 (Homeobox protein ceh-20): (L4 larva Ce, expression assay) PMID:32814896
- ceh-21 (Homeobox protein ceh-21): (L4 larva Ce, in situ reporter) PMID:32814896
- ceh-30 (Homeobox protein ceh-30): (L4 larva Ce, in situ reporter) PMID:32814896
- ceh-38 (Homeobox protein ceh-38;One cut domain family member): (L4 larva Ce, in situ reporter) PMID:32814896
- ceh-39 (Homeobox protein ceh-39): (L4 larva Ce, in situ reporter) PMID:32814896
- ceh-41 (Homeobox domain-containing protein): (L4 larva Ce, in situ reporter) PMID:32814896
- ceh-44 (Homeobox protein cut-like ceh-44): (L4 larva Ce, expression assay) PMID:32814896
- ceh-48 (One cut domain family member): (L4 larva Ce, in situ reporter) PMID:32814896
- ceh-58 (Homeobox domain-containing protein): (L4 larva Ce, expression assay) PMID:32814896
- ceh-74 (Homeobox domain-containing protein): (L4 larva Ce, in situ reporter) PMID:32814896
- ceh-82 (Homeobox domain-containing protein): (L4 larva Ce, in situ reporter) PMID:32814896
- ceh-88 (Homeobox domain-containing protein): (L4 larva Ce, in situ reporter) PMID:32814896
- ceh-89 (Homeodomain-only protein): (L4 larva Ce, expression assay) PMID:32814896
- cfi-1 (AT-rich interactive domain-containing protein cfi-1): (adult Ce, in situ reporter) PMID:28677525; (larva Ce, in situ reporter) PMID:28677525
- cho-1 (High-affinity choline transporter 1): (Nematoda Life Stage, in situ reporter) PMID:26705699
- dbl-1 (Protein dbl-1): (Nematoda Life Stage, in situ reporter) PMID:9847238
- del-1 (Amiloride-sensitive sodium channel subunit alpha;Degenerin del-1): (L2 larva Ce, in situ reporter) PMID:28677525; (adult Ce, in situ reporter) PMID:28677525; 2 more
- exc-7 (RRM domain-containing protein): (newly molted young adult hermaphrodite Ce, expression assay) PMID:32550450
- flp-3 (TPLGTMRF-amide): (dauer larva Ce, in situ reporter) PMID:33378642
- lin-39 (Homeobox protein lin-39): (Nematoda Life Stage, expression assay) PMID:31902393
- lin-41 (Protein lin-41): (Nematoda Life Stage, expression assay) PMID:35622497
- mab-5 (Homeobox protein mab-5): (Nematoda Life Stage, in situ reporter) PMID:35226663; (L4 larva Ce, in situ reporter) PMID:32814896
- nsy-7 (Transcription factor nsy-7): (L4 larva Ce, in situ reporter) PMID:32814896
- pag-3 (Zinc finger protein GFI1 homolog pag-3): (Nematoda Life Stage, immunohistochemistry) PMID:11923211; (Nematoda Life Stage, in situ reporter) PMID:9169852
- unc-17 (Vesicular acetylcholine transporter unc-17): (Nematoda Life Stage, in situ reporter) PMID:26705699
- unc-6 (Netrin unc-6): (Nematoda Life Stage, in situ reporter) PMID:8562088
- unc-62 (Homeobox protein unc-62): (L4 larva Ce, in situ reporter) PMID:32814896
- vab-3 (Paired box protein 6 homolog): (L4 larva Ce, in situ reporter) PMID:32814896
- zfh-2 (Zinc Finger and Homeobox;Zinc finger homeobox protein 4;Zinc finger protein): (L4 larva Ce, expression assay) PMID:32814896

Identifier: WBbt:0004625
Parent terms: is a ventral cord neuron; is a VB neuron
